Hediste japonica: curated Gene Ontology annotations
Source: UniProt-GOA
Evidence codes: IDA direct assay

fibrinolysis (biological process, GO:0042730)
- P86834 (Alkaline serine protease NJP): involved in, IDA PMID:21276864

serine-type endopeptidase activity (molecular function, GO:0004252)
- P86834: enables, IDA PMID:21276864
